Gene set: hoxb3
Organism: Homo sapiens
Source: Harmonizome dataset GeneRIF Biological Term Annotations
Set type: biological term
Association: gene-biological term associations from literature-supported statements describing functions of genes
Measurement: association by literature curation
homeobox B3. This gene is a member of the Antp homeobox family and encodes a nuclear protein with a homeobox DNA-binding domain. It is included in a cluster of homeobox B genes located on chromosome 17. The encoded protein functions as a sequence-specific transcription factor that is involved in development. Increased expression of this gene is associated with a distinct biologic subset of acute myeloid leukemia (AML). [provided by RefSeq, Jul 2008] (NCBI Entrez Gene Database, 3213)

Genes (15):
- CDCA3 (cell division cycle associated 3)
- DNMT3B (DNA methyltransferase 3 beta)
- HOXA10 (homeobox A10)
- HOXA3 (homeobox A3)
- HOXA9 (homeobox A9)
- HOXB13 (homeobox B13)
- HOXB3 (homeobox B3)
- HOXB4 (homeobox B4)
- HOXD3 (homeobox D3)
- MEIS1 (Meis homeobox 1)
- MIR218-1 (microRNA 218-1)
- MIR7-1 (microRNA 7-1)
- NUP98 (nucleoporin 98 and 96 precursor)
- PITX2 (paired like homeodomain 2)
- RASSF1 (Ras association domain family member 1)
